Organism: Mus musculus
Source: miEAA, GO Annotations indirect mature

microRNAs (7):
mmu-miR-27a-3p mmu-miR-183-5p mmu-miR-30e-5p mmu-miR-16-5p mmu-miR-19a-3p mmu-miR-499-5p mmu-miR-15a-5p

microRNA set: Wnt-Frizzled-LRP5/6 complex (GO:1990851)
